Organism: Mus musculus
Source: Enrichr library TargetScan microRNA 2017
Set type: predicted targets of a microRNA
Resource: http://www.targetscan.org/

Genes (1835):
Tnfaip6, Il11, Dnajc16, Eif4a1, Wdr55, Rimkla, Slc7a11, Cfap44, C16ORF52, Slain1, St8sia4, Nfatc4, Nipsnap2, Gucy2c, Mecr, Trim65, Ipo9, SERPINB4, Kif24, Lpin1, Sdc4, Akt3, Suv39h2, Vax1, Dennd4a,
Ank3, Ikbip, Slc25a40, Kctd11, Macrod2, Anxa8, Pikfyve, Serinc5, Fam168b, Smad4, Mrpl19, Dgkg, Cdk12, Slc8a1, H1f0, Cop1, Limch1, Klf3, Slc16a14, Lipt2, Timm50, Hook3, Wdr47, Brcc3, Rapgefl1,
Vsir, Dnhd1, Ubl4a, C4bp-ps1, Atp6v1d, Dnd1, Ugt2a2, Eln, Abtb3, Map4k4, DAZ1, Spry3, Pip4k2b, Pml, Lrrc38, Fn3krp, Peg10, Lancl3, Ap1g2, Mpp4, Slc39a1, Zdhhc2, Frrs1l, Kmt2c, Scn3a,
F5, Clxn, Agmo, Hmga2, Zkscan1, Zeb1, Zc3h12b, Unc80, Rpgr, Srsf11, Btbd7, Ppip5k2, Gdap1, Limd1, Srsf1, Adam22, Fgfr1, Pgm2, Cldnd1, Capza1, Xrn1, Usp25, Clspn, Cdk6, Nipbl,
Mycbp, Tbc1d12, Chadl, Slc6a19, Scyl3, Rbm18, Pcdh18, Slc35f6, Gdf11, C16ORF58, Vta1, Fut9, Zscan30, Pag1, Syk, Jade2, Zfp36l2, Itga11, Rpl5, Ago2, Fas, Efemp1, Folr2, Zfp521, Ahr,
Zmynd11, Pum2, Naa30, Tmem167, Tent4b, Eloa, Arid5b, Cand1, Mylk3, Samd12, Prrt1, Spata13, Snrpb2, Sertad2, Slc25a30, ZNF275, Pdk4, Scg2, FPGT-TNNI3K, Fbxo31, Cnga3, Rgmb, Eomes, Mfap3l, Ypel4,
Tmem245, Nr1d2, Zfyve9, Pgap2, Ddb2, Dixdc1, Bnc1, Mal2, Ugt2a1, Wdr5b, Fam13c, Cltc, Brd1, Traf6, Pgam5, Epb41l5, Zfp62, Fibin, Fech, Rwdd4a, Cpt1a, Dnase2a, Gm50487, Ikzf1, Efcab14,
Ctxn2, Wdr33, Lhfpl3, Elovl2, TP63, Arhgef3, Pcdh9, Tmem132d, Sfmbt1, Csgalnact1, Rhobtb2, Rnf152, Pgr, KIAA0825, Gpc6, Slc25a24, Ctsc, Slitrk6, Ephx3, Nav1, Kcna1, Mcph1, Mical3, Naa38, Ctbp2,
Ptma, Krtap1-3, Cog3, Shc3, Eya4, Adamts5, Adamts1, Selenot, Fa2h, Dach1, Rab5b, C11ORF45, Ppp1r9a, Zc3hav1, Adar, Pabpc5, Rimklb, KRTAP10-11, Vldlr, Rab5a, Zscan22, Hdx, Nyap2, Klhl28, Tom1l1, Tnni1,
Neto1, CES3, Fnbp1, Calu, Adat2, Gsk3b, Dscaml1, Chd2, Cd47, Ptprd, Aak1, Chmp7, Celsr1, Tmc7, Spdya, Fermt2, Trps1, Slc26a4, Zranb1, Rtkn2, Ttc19, Nkap, Scoc, Tbx3, Larp4,
Mindy2, Ncam1, Cenpq, Pik3r1, Mylk, Palld, Ptgs1, Luzp2, Rock2, Olfm3, Zbtb44, Lmx1a, Brwd3, Ing3, Galnt4, Kif1c, Lin9, Sar1b, Srcin1, Hic2, Nipal2, Spata2l, Rnf128, Zfp277, Stk38l,
Zfp407, Tmem204, Inhbb, Aqp4, Arhgef6, Arl11, Bach1, Etv3, Slc49a4, Nfx1, Slc35a3, Tex12, Chd9, Snx27, Sanbr, Add2, Camk2b, Ppp1r3b, Socs5, Ncoa7, Nsd2, Rassf3, Wscd1, Pbx1, Ubtd2,
Rufy2, Tmx3, Il7, Nup58, Slc10a1, Krcc1, Rps6ka3, Haus5, Ccdc186, Notch2, Eya3, Set, Zfp148, C1ORF52, Arfgef2, Brwd1, Ppip5k1, Gpat4, Dazl, Foxa3, Slc25a3, Erbb4, Rapgef5, Arhgef15, Cog6,
Carhsp1, Nckap5, Tle4, Pim1, C4bp, Ica1l, L3mbtl3, Bivm, Tspan6, Lamp2, Dpyd, Ldlrad3, Gfra2, Sox12, Pigx, Fyco1, Dlx5, Stxbp5, Fbxo11, Rdh10, Rragb, C2ORF88, Spon1, Phf3, Slc6a1,
Dnajc10, Prkar2b, Rspo4, Scrn1, Cdc14a, Trim35, Cptp, Sfpq, Baiap2, Pde8a, Samd5, Mmab, Robo1, Prr27, Prdm15, C2ORF54, Tmem59, Nacc2, Enox2, Plekha8, Srpx2, Cd300e, Epha7, Slc39a10, Adap2,
Gcm1, ZNF169, Col12a1, Katnbl1, Mcc, Vps54, Dcaf8, Strn3, Ccnj, Thsd4, Lgalsl, Usp27x, Rab22a, SI, Sp2, Efr3b, Mrpl42, Sgms1, Ccdc88a, Cdc50a, Srsf6, Vcam1, Hs2st1, Hnrnph2, Tmem26,
Adgrg6, Fat3, Cntnap3, Mdfic, Cep43, Samtor, Srrm4, Osbp2, Gabrg2, Ano7, Arhgap18, Iapp, Pde3b, Chst8, Nod2, Tspan11, Pclo, Cmtm4, Nckap1, C6ORF106, Gzf1, Als2, Best1, Socs6, Slc24a3,
Pcyt1b, Kcns2, Cd200, Hpgds, C7ORF49, Slitrk1, Etv1, Zfp865, GAGE1, Thrb, Srek1ip1, Mtfr1l, Tent5a, Gramd4, Fancl, Atf7ip2, Sox6, Ippk, Epas1, Htr5a, Ncam2, Galnt7, Dido1, Mtcl3, Ptprc,
Pphln1, Rap2c, Rbm27, Magea5, Il18r1, Iqgap2, Tars3, Cln8, Dlat, C2cd2, Nrp1, Wdfy2, Rcsd1, Ppp1cc, Pogk, Pld5, Map3k13, Nr2c2, Arhgef9, Ap3d1, BAGE, Homer2, Cpd, Focad, Bmi1, Zfp263,
Gpkow, Slc37a2, Kcna4, Ptprk, Adamts4, Elac2, Tm2d1, Pip4k2c, Mynn, Cxcl11, Slc10a7, Zbtb39, Cd99l2, Ppfibp1, Caln1, Tpd52, Zbtb46, Tanc1, Setdb2, Mtf1, Ccr7, Chrna4, Kif21a, Rbms3, Polr3h,
Tead1, Peak1, Kif5c, Ppp2r5c, Pakap, Atf7, Fsip1, Polk, Slc35e2, Foxd4, Celf2, Calr, Rgs13, Trpm7, Naa50, Slc13a5, Gpx7, Spryd3, Ipmk, Caprin1, Zbtb11, Mtbp, Tmem64, Kcnmb2, Gcc2,
Atpaf1, Rev3l, Zbtb10, Rragd, Csrnp3, Gfpt1, Crkl, Morc3, Coxfa4, Igf1r, Kif1b, Slc37a3, Pdia2, Zfp654, C17ORF82, Npat, Khdrbs3, Myof, Tdrkh, Or9q1, Ccm2l, Slitrk4, Nubpl, Trat1, Osbpl6,
Pip5k1a, Mkln1, Ghitm, Cdon, Cd55, Tcea1, C1ql3, Rhbdf2, Asph, Rabgap1, TMEM257, Slc25a21, Zfhx3, Megf8, Dmac1, Shroom2, Tub, Baz1b, Tfec, Foxo4, Slc17a1, Tmem177, Tuft1, Scn7a, Tlcd4,
Fads1, Dcc, Sptbn1, Ythdc2, DAZ2, Klhl25, Impact, Eif5, Hmgn2-ps1, Calm1, Mtr, Ifi30, Lrrc55, Insr, Atp6ap2, Hpse, Slc24a4, Nedd9, Vcpip1, Ebf2, Rtp2, DAZ4, Ppp4r3b, Sorbs2, Urb1,
Ncr1, Mmp13, Rnd3, Gata3, Epg5, Adamts6, Extl2, Rgs5, Mpp7, Cxcl12, Gjd3, Plaa, Bmf, Tasp1, Epb41l4b, Masp1, Gask1b, Tns3, Aptx, Chd3, Atp6v1a, Dnajb13, Lonrf2, Zdhhc17, Hint1,
Hprt1, Cbx7, Slc15a2, Igsf3, Rab39b, Rhou, Vipas39, Dennd10, Cd244a, Gucy1a1, Usp37, Ufsp2, Dnah5, Tmtc4, Nhlh2, Endod1, Ino80d, Nkain2, Riok3, Cd83, Pigf, Tia1, Rlim, Pax9, Upp2,
Fam20a, Cldn2, Spopl, Misp, Tas2r105, Vwa5a, Traf3ip2, Med12l, KIAA0408, Wipi2, Cfap97, Unc5c, Dnajb12, Cnksr2, Asb6, Stum, C6ORF120, Eif2a, Slurp1, Rnf182, Prxl2c, Shisal1, Klk15, C8ORF44, Hpcal1,
Cnnm3, Plaat5, Pcsk5, Ppara, Shisa6, Sh3tc2, Cdv3, Qpct, Edn3, Asf1b, Klhl24, Sh3kbp1, Spag1, Kdm7a, Iqgap1, Atp13a3, Nolc1, Zxdb, FOXD4L1, Agk, Ubr4, Agpat5, Slc5a3, Spata6, Slc31a1,
Itgad, Ptchd4, Plac8, Rbm12b1, Nploc4, Cmpk1, Prr5l, CASC10, Astn1, Abra, Sorbs1, Prkra, Dok6, Alkbh1, Rtl6, Shroom4, Tmem35b, Gpr161, Htr4, Tent5d, Pfkfb2, Atm, Fmn2, Ehf, Zfx,
Osbpl3, Rxfp2, Ripk1, Kpna4, Cep85l, Zfp280c, Adamts17, Grin2a, Gnb4, Prkd1, Cggbp1, Lpp, Proc, ZNF80, Dock10, Ptpn7, Zfp786, Coa6, Nr2c1, Ptger3, Cnot8, Zfp652, Megf9, Acvrl1, Sh3pxd2a,
Pi15, Prlr, Arhgap11a, Arc, Ube2k, Ramac, Bphl, Rsu1, Ift54, Tmed7, Fam98c, Myo5b, Creb3l2, Grip2, Mpc2, Myrf, Kcnh2, Ero1b, Utp25, Cldn1, Hecw1, Spcs3, Mbtps2, Slain2, Dpy19l2,
Hes2, DCAF16, Tmem60, Vangl1, Grpel2, C1ORF116, Adnp, Slc35d1, Six4, E2f7, Usp31, ZNF7, Lrch1, Sp100, Bnc2, Arl2bp, Bora, Hdlbp, Prkaa2, Mgrn1, Raph1, Trub1, Ube2ql1, Cplx2, FOXD4L3,
Pgap1, Ing1, Tbkbp1, Prkce, Slc4a10, Zdhhc9, St8sia1, Slc16a10, Dtna, B3glct, Clec3a, Slc30a7, Megf11, G2e3, Ndst2, Il10rb, Negr1, Inka2, Zdhhc3, Tmem169, Mbd4, Ankrd34b, Pla2g4d, St6gal2, Vsnl1,
Mapk1, Hpcal4, Asxl2, Dock8, Ppargc1a, Slc13a3, Klf12, C5ORF22, Paqr9, Cyb5b, Foxg1, Nfyc, Slc26a2, Col22a1, LRP5L, Sox7, Edem1, Iars2, Kansl1, Brca2, Adgra3, Rere, Klf15, Mcmbp, Drp2,
Nfam1, Traf1, Wfdc6b, Kank2, FAM218A, Gpsm1, Ndufb6, Lin52, Tshz2, Ednrb, C6ORF58, Tacr1, Casq2, Lrtm3, Padi1, Ank2, Nceh1, Pla2g6, Ppm1k, Gatad1, Vps53, CYP2F1, Abitram, Tcf24, Dmrt2,
Irs2, Bend6, Herpud1, Mettl8, Micu3, SLC35E2B, Ak4, Srsf2, Sting1, Lmo4, Slc13a1, Cpped1, Kcnk2, Aqp7, Nr3c2, Vcf1, Dock4, Yipf2, Kank1, Gpx3, Ksr2, Kcnip3, Dcaf5, S100pbp, Chic1,
Rac1, Mettl16, Acss2, Atat1, Ric3, Spin4, Ube4a, Rrh, Pgm5, Oxld1, Syncrip, Minar1, Arhgef40, Mrps27, Slc39a9, Zfp202, Polr1h, Lin28a, Gcgr, Tmem164, Ccdc152, Tfap2b, Slc25a34, Capn7, Rnf2,
C6ORF132, Ppm1e, Notch3, Entrep2, Btaf1, Sema3e, Ube2d2a, Col5a1, Dsel, Arid1b, Ptprq, Ppp1r3f, Dhfr, Lmbr1, Gpr26, CXORF56, Cxcl14, Crispld1, Il21r, Ssr3, Grik3, Abcd2, Trib1, Fzd1, Arfip2,
Sec14l3, Rad51b, Ttbk1, Arpc4, Slx4, Creg2, Hnmt, Cdc73, Xpo4, Tmem71, Ufl1, Nudt19, Cgref1, Aqp3, Snx24, Etv3l, F2r, Asap1, Scara5, Tmprss13, Gfap, Exoc5, Trpv1, Ccpg1, Taf5,
Abhd5, Ptar1, Tiam1, Tmem215, Sgk3, Tmx4, Habp4, Socs4, Aff3, Ago1, Amer3, Cyp4v3, Lrp8, Atg5, Rmdn3, Zbtb24, C10ORF88, Ampd2, Calb1, Crhr1, Ppm1m, Hapln1, Lratd2, Evi5, FOXD4L6,
Rab1a, Nccrp1, Plekha5, Ap5m1, Cav2, Rorc, Rpf1, Naa11, Fzd4, Amotl1, Sidt2, Arnt2, Slc6a4, Arfgap3, Galnt13, Ankrd34c, Prelid2, Spin1, Rap2a, Snrpb, Btla, Helz, Arhgap31, Nt5dc1, Homer1,
Adamtsl3, C22ORF24, Lfng, GTF2H2C_2, Yap1, C11ORF52, Papss2, Aacs, Ibsp, Brip1, Nktr, Arhgef7, Tmem74, Dab2, Zfp74, Mtmr7, Rtl3, Anxa5, Tmem65, Crebrf, Ptchd1, Cert1, Vegfb, Pcdh7, Mypn,
Tmtc2, Mest, Dpy19l4, Nexmif, Cul1, Klf5, Klhl1, Hbs1l, Selenoi, Bcl2l11, ANXA8L1, Polr3f, Gorab, Frmd4a, Purb, Prmt8, Mdga2, Insig2, Nudt21, Pigr, Gprc5a, Rab11a, Kcnj3, Gda, KIAA0368,
Arap3, Cdx1, Rybp, Ptprt, Plag1, Tbx22, Fermt1, Phldb2, Itgb8, Spats2l, Zfp618, Ermn, Shisa7, Adcyap1r1, Map4, Vcan, Arhgap19, Cd209b, Pex12, Prdm1, Zswim5, COMMD3-BMI1, Tab3, Cntln, Susd2,
Nfib, Pde5a, Elf1, Taf12, Vwa3a, Ubr5, Rap2b, Dcaf1, Dip2c, Lrrtm4, Bpnt2, Cul2, Cd48, Kif15, Hspa1l, Pmp2, Cgnl1, Fam174a, Fam20c, Ing5, Mthfs, Akap6, Prkacb, Phc3, Mr1,
FUT6, Pax6, Lsamp, Alpk3, Lcor, Itprip, Pomt2, Rbbp9, Wdr72, Slc7a6, Gjb2, Tslp, Usp7, Col4a5, Anapc11, Tafa3, Sdk2, Robo2, Pou2af1, Mme, Orc5, Zfr, Ccdc141, Slbp, Ireb2,
Rapgef6, Tmem229b, Skap2, Fjx1, Gata2, Ccser1, Dnmbp, C10ORF111, Rab15, Desi1, Hdac9, Gtf2h2, Jak2, Pon2, Nfkbiz, Ascc3, Otud1, Ccdc190, Tmx2, Wdr48, TMEM14B, Tbl1xr1, Hes5, Vapa, Bhmt2,
Klhl13, Sall1, Alox15, Dnajc15, Pggt1b, Hid1, C5ORF15, Pxmp4, Riok2, Adm2, Taf7l, Txn1, Zhx3, Faxc, Vtcn1, Scd1, Mbnl3, Cdh9, KIAA1324L, Twf1, Fbxl3, Mms22l, Elk4, Nono, Drc3,
Magt1, Rbm20, Hadh, Ppil4, Eif1ax, C9ORF57, Slc20a1, Erp44, Gas2, Unk, Gria1, Ints6, Apold1, Slc6a14, Rassf2, Egln1, Nfasc, Pex3, Gpr180, Pofut4, Pm20d2, Or4k1, Rbm41, Kcnc1, Sema4d,
Scel, Ube2w, Hephl1, Abhd2, Parp8, Gas7, Tmem97, Osbpl8, Nalcn, ZNF566, Itih1, Arap2, Gpat3, Bmpr2, Selenop, Eeig2, Dctn4, Kpna2, Ift88, Apex2, Tal1, Adora2a, Synj1, Adamts18, Rab3ip,
Ddx17, Homez, Steap2, Bend3, Cacna1i, Ankrd12, Med27, Ssmem1, Fndc3b, Msl3, Pheta1, St6galnac3, Tardbp, Sema4c, Triqk, Fgf7, Kctd2, Dusp3, Cul4a, Slc12a1, Ptbp3, Thra, Klhdc1, Kcmf1, ZNF184,
Acad9, Tmem165, Susd3, Tsc22d3, Smarca2, Matn3, Tpp1, C3ORF70, Dcun1d4, Idi1, Cdh6, Fyb1, Fgf5, Tfrc, Map3k21, Efna1, C16ORF45, Itih5, Glp1r, Cyp7a1, Rergl, Pwwp3b, Mtpn, Mat1a, Ppfia3,
Tmem181a, Col19a1, Phf21b, C1rl, Pnma8b, Hoxc8, Ncbp1, Kif7, Gnb1l, Enpep, Ccnt2, Flt1, Onecut2, Nap1l1, Cdc50b, Arsj, Fgf2, Asb1, Mmaa, Gtf2a2, Vasp, Shisa9, ZFY, Cdc42, Dennd2d,
Grik2, Acsl6, Ndst1, Cdr2, Sall2, Tada1, Pik3ip1, Dbf4, Cops2, Rab10, Fam199x, Kdelr2, Abi2, Yipf6, Tada2b, Sp1, Sdc1, Shisa2, Otogl, Cdhr1, Pex19, Nt5c2, Edn1, Tram2, Sptlc2,
Clmn, Celf4, Naa20, Coro2a, Parp16, Acvr2b, Klf9, Uba6, Ece2, Rbmxl2, Eif4h, Hsp90b1, Fam13a, Zfp322a, Gfi1b, Smap2, Casp3, Eml1, Sgcd, Angpt1, Csnk1g3, Smc1a, Vezf1, Aldh6a1, Tmem80,
Prtg, Nwd2, Pde11a, Ttc39c, Mesd, Mfsd6, Serpinb11, Alg13, Sntb1, Nr4a3, Lama5, Psd3, Cntn2, Map2, Ice1, Kmt5c, Grin3a, Dr1, Tmem14a, Crebzf, Hacd3, Lpcat2, Jmy, Efr3a, Mgam,
Arl15, Dgkb, Nlgn1, Cux2, Lamc1, Prdm5, Irf2, Csf1, Nefl, Rpe, Trim9, Rfk, Msh4, Atp8a1, Abca3, Myh9, Gng3, Mcts1, Twsg1, Mmadhc, ST20-MTHFS, Seh1l, FAM180B, Mpped2, Hspa9,
Clcn4, Mstn, Anln, Nedd4, Mfng, Tln2, C1qtnf7, Hoxc4, Ccndbp1, Zfp704, Lrp6, Hoxc11, Sec61a2, Slc1a2, Gas1, Csnk1a1, Tm6sf1, Sprtn, Cebpb, Atp6v1c1, Syt6, Rasl10b, Srgap3, Brms1l, Ddx21,
Slco4c1, Hnrnpa0, Zdhhc7, Efhc2, Cd300lg, Zfp385c, Or4n4, Satb1, Naa15, Dnm3, Fgl2, Stk10, Ubxn4, Brap, Wasf1, Foxl1, Sftpb, Nmd3, Pigw, Hipk1, Tnni3k, Fbxo32, Arhgap5, Jrkl, Zfp697,
Lrrk2, Psrc1, Myo5a, Scai, Cdk19, Cybrd1, Atp2b2, Glipr1, Ifi211, Rapgef4, Kcnn3, Pfkfb3, Lzic, Mtus2, Marchf3, Nedd1, HLA-DQA1, Fzd3, Pdia6, C2ORF69, TMSB15B, Tnpo1, Bet1l, C8ORF34, Morf4l1,
Epdr1, CXORF21, Pals1, C8ORF44-SGK3, C15ORF48, Slc26a7, Nfatc3, Krt10, Sdhaf3, Mmp2, Rasa1, Hsd11b1, Fam131b, Kctd10, Tlr8, Kdm5a, Ptgfr, Fam163a, Jade3, Zbtb41, Ate1, Zc3h14, Arid3a, Cbfb, KIAA1211,
Nsun5, Cdcp1, Slc4a7, Ambra1, Cylc2, Pak1, Pdc, Dlgap2, Emcn, Usp40, Man1a, Msx2, Vps50, CXORF57, Afap1, Rph3a, Mfsd2a, Dkc1, Col4a1, Pcdh17, Trappc10, Otud6b, Znrf3, Nr2e3, Gk5,
Bptf, Mctp1, Bcat1, Fndc5, Man2a2, Rab36, Acin1, Pdxk, Tshr, Lgsn, Aff2, Tusc3, Setd7, Nt5dc3, Bmp2k, Ifi44, Alg9, Gramd2b, Hmg20a, Nid1, Lnx2, Cacnb4, Gabra4, Erg, Itgb3bp,
Tsr2, Pkia, Slc28a3, Tbc1d10b, Clec9a, Hycc1, ZNF397, Niban1, mt-Tp, Slc25a36, Col18a1, Arhgap32, MYEOV, Nipa1, Cyb561a3, Kdm5b, Lmod3, Dclk1, Dnajc18, Fancm, Atg4c, Tbx18, Pno1, Tmem33, Ddx6,
G3bp2, Atp6v1g1, Itgb5, Hipk2, ZNF395, Ypel2, Usf3, Rhbdl2, Scn9a, Atxn3, Pcsk6, Madd, Amdhd1, Gtse1, Ikzf2, Sytl5, Myo3b, Hormad2, Cops7a, Ccdc148, Nkain4, Cdk5r1, Wdfy3, Fbxo45, Dio2,
Cpsf4, Cep68, Cyb5d1, Ankib1, Eif4b, Bhlhe22, Slc25a46, Rps27l, Erbin, Acp3, Septin2, Zbtb2, Pdk3, Akap7, Mapk4, Map3k2, Wwtr1, Tacc1, Enox1, Ppargc1b, Grm3, Adarb2, Hk2, Prune2, Gab2,
Gprin3, Sclt1, Evi2a, Fem1c, Med13, Nhsl1, Epm2aip1, TPD52L3, Bend4, Thap2, Dcun1d2, Cdc123, Rai14, Gjc1, Gcnt2, Ubr3, Fgf14, Lynx1, Grm5, Fgf12, Arhgap42, Cep164, Alg3, Sod2, Slc22a6,
Atp2c1, Frmpd4, Nfat5, Rrn3, Dqx1, Gspt1, Tmem14c, Msl2, Rnf26, Gpcpd1, Crispld2, Isca2, Laptm4a, Igf2, Cd69, Enah, Grik5, Crem, Tnrc18, Rbms1, Rd3, Atp6v1g2, Elavl1, Usp12, Tmbim6,
Tmed10, Xylt1, Trarg1, Mllt10, Trpa1, Fam91a1, Tvp23a, Zfyve16, Gatd1, Fam204a, Usp47, Cab39, Treml2, Zfp609, Mlh3, Smarca5, Apbb2, Tex13b, Snx30, Rala, Nrip1, Epo, Lnpk, Stx17, Cxcl17,
Fgf9, Dclk3, Dnal1, Nup50, Mturn, Rbm4, E2f4, Sowaha, Cacna1e, Ptgr3, Klf8, ZNF546, Agpat3, Il16, Mbd5, Clstn2, Tmem255a, Thsd7a, Tnfsf15, Polr3g, Zyg11b, Tprg1, RPL36A-HNRNPH2, Cox6c, Dnaaf4,
Parm1, DAZ3, Amot, Zic3, Pds5a, Septin7, Tsen15, Sugp1, Zbtb7a, Cbll1, Kcns1, Col9a1, Rdh11, Dcp2, Yeats2, Ube2j1, Sec23ip, Golm1, Ncoa1, Iffo2, Dcp1a, Pskh1, Cd28, Hycc2, Pappa2,
Csde1, Fxr1, Cdk14, Lix1, Pde6b, Cys1, Arhgap26, Dagla, GTF2H2C, ZNF189, Tll1, Nol6, Zbtb33, Col16a1, Sco1, Tbl3, Ptprj, Casp14, Ltbp2, SPATA8, Dyrk2, Naaa, F13a1, Ivl, Rgs7bp,
POC1B-GALNT4, Tmem42, Pou2f1, Sestd1, Ppp1r10, Zbtb1, Ccn4, Ctcfl, Sec63, ZNF606, Ctsd, Hyal1, Myoz2, Zcchc24, Met, CNTNAP3B, Derl1, Rasl10a, Mro, Nkx2-2, Phf14, Fam98a, Baalc, Luzp1, Rbm3,
Fbxl8, Jdp2, Anxa6, KIAA1147, Knstrn, Blcap, Uck2, Usp45

Gene list: mmu-miR-376b
